Organism: Homo sapiens
Source: Harmonizome dataset GO Biological Process Annotations
Set type: biological process
Association: gene-biological process associations from curated gene annotations
Measurement: association by literature curation

Genes (34):
- MIF (macrophage migration inhibitory factor)
- TMEM161A (transmembrane protein 161A)
- SFRP2 (secreted frizzled related protein 2)
- SKIL (SKI like proto-oncogene)
- CXCL12 (C-X-C motif chemokine ligand 12)
- SNAI1 (snail family transcriptional repressor 1)
- TPT1 (tumor protein, translationally-controlled 1)
- PIAS4 (protein inhibitor of activated STAT 4)
- TAF9B (TATA-box binding protein associated factor 9b)
- SNAI2 (snail family transcriptional repressor 2)
- TRIM32 (tripartite motif containing 32)
- TRIAP1 (TP53 regulated inhibitor of apoptosis 1)
- TP73 (tumor protein p73)
- RAD9A (RAD9 checkpoint clamp component A)
- SIRT1 (sirtuin 1)
- BCL2L12 (BCL2 like 12)
- CCAR2 (cell cycle and apoptosis regulator 2)
- BCL2L1 (BCL2 like 1)
- USP47 (ubiquitin specific peptidase 47)
- NACC2 (NACC family member 2)
- CD44 (CD44 molecule (IN blood group))
- PGAP2 (post-GPI attachment to proteins 2)
- ACKR3 (atypical chemokine receptor 3)
- CD74 (CD74 molecule)
- STEAP3 (STEAP3 metalloreductase)
- ING2 (inhibitor of growth family member 2)
- ELL3 (elongation factor for RNA polymerase II 3)
- KDM1A (lysine demethylase 1A)
- MUC1 (mucin 1, cell surface associated)
- CDKN2D (cyclin dependent kinase inhibitor 2D)
- CLU (clusterin)
- FBH1 (F-box DNA helicase 1)
- ZNF385A (zinc finger protein 385A)
- TAF9 (TATA-box binding protein associated factor 9)

Gene list: regulation of intrinsic apoptotic signaling pathway in response to dna damage
Any process that modulates the frequency, rate or extent of intrinsic apoptotic signaling pathway in response to DNA damage. (Gene Ontology, GO_1902229)
Link: http://amigo.geneontology.org/amigo/term/GO:1902229
